Gene set: cell differentiation in hindbrain
Species: Homo sapiens
Database: Harmonizome dataset GO Biological Process Annotations 2025
Description: The process in which relatively unspecialized cells acquire specialized structural and/or functional features that characterize the mature cells of the hindbrain. Differentiation includes the processes involved in commitment of a cell to a specific fate. (Gene Ontology, GO_0021533)
Link: http://amigo.geneontology.org/amigo/term/GO:0021533
Set type: biological process
Association: gene-biological process associations from curated gene annotations
Measurement: association by literature curation

Genes (13):
PROX1 NRXN1 LHX1 CBLN1 NOG CEND1 FAIM2 OPHN1 KNDC1 AGTPBP1 GRID2 ATP7A PHOX2B
